Gene list: MP_ABNORMAL_FETAL_CARDIOMYOCYTE_MORPHOLOGY
Species: Mus musculus
Database: MSigDB 2026.2.Mm, Mammalian Phenotype Ontology
Description: any structural anomaly of fetal and neonatal heart cells that undergo proliferation and are not yet terminally differentiated into binucleate or multinucleate cardiac myocytes
Exact source: MP:0008788

Members (39):
- Wdfy3 (WD repeat and FYVE domain containing 3)
- Th (tyrosine hydroxylase)
- Slc8a1 (solute carrier family 8 (sodium/calcium exchanger), member 1)
- Ppp2r5c (protein phosphatase 2, regulatory subunit B', gamma)
- Ryr2 (ryanodine receptor 2, cardiac)
- Hsp90b1 (heat shock protein 90, beta (Grp94), member 1)
- Pepd (peptidase D)
- Pacsin3 (protein kinase C and casein kinase substrate in neurons 3)
- Foxm1 (forkhead box M1)
- Aldh1a2 (aldehyde dehydrogenase family 1, subfamily A2)
- Cxadr (coxsackie virus and adenovirus receptor)
- Prickle1 (prickle planar cell polarity protein 1)
- Styxl2 (serine/threonine/tyrosine interacting like 2)
- Casz1 (castor zinc finger 1)
- Speg (SPEG complex locus)
- Hspb7 (heat shock protein family B (small) member 7)
- Actc1 (actin, alpha, cardiac muscle 1)
- Shroom3 (shroom family member 3)
- Myo18b (myosin XVIIIb)
- Rbpms (RNA binding protein gene with multiple splicing)
- Chd4 (chromodomain helicase DNA binding protein 4)
- Sptbn1 (spectrin beta, non-erythrocytic 1)
- Pparg (peroxisome proliferator activated receptor gamma)
- Ncoa6 (nuclear receptor coactivator 6)
- Lmod2 (leiomodin 2 (cardiac))
- Adgrg6 (adhesion G protein-coupled receptor G6)
- Gas2l3 (growth arrest-specific 2 like 3)
- Gata5 (GATA binding protein 5)
- Tsc1 (TSC complex subunit 1)
- Fam120b (family with sequence similarity 120, member B)
- Daam1 (dishevelled associated activator of morphogenesis 1)
- Mb (myoglobin)
- Hexim1 (hexamethylene bis-acetamide inducible 1)
- Myh10 (myosin, heavy polypeptide 10, non-muscle)
- Adam17 (a disintegrin and metallopeptidase domain 17)
- Parva (parvin, alpha)
- Mapk14 (mitogen-activated protein kinase 14)
- Pip5k1c (phosphatidylinositol-4-phosphate 5-kinase, type 1 gamma)
- Zdhhc16 (zinc finger, DHHC domain containing 16)
